Cutaneous T-cell lymphoma
Homo sapiens, Enrichr library Rare Diseases AutoRIF ARCHS4 Predictions

Set type: genes associated with a disease
Resource: https://amp.pharm.mssm.edu/geneshot/

Genes (200):
ACAP1, ADAM8, ADCY7, ADGRE5, ADORA2A, AKNA, AOAH, APBB1IP, APOBR, ARAP1, ARHGAP25, ARHGAP27, ARHGAP30, ARHGAP4, ARHGAP45, ARHGAP9, ARHGEF1, ARID5A, ARPC1B, ARRB2, BCL3, CARD11, CARMIL2, CCDC88B, CCR5,
CD37, CD3E, CD4, CD40, CD48, CD53, CDC42SE1, CORO1A, CORO7, CRTC2, CSF2RB, CSK, CYBA, CYBC1, CYTH1, CYTH4, CYTIP, DEF6, DENND1C, DHX58, DOCK2, DOCK8, DUSP2, EFHD2, EHD1,
ELF4, ELL, EML3, ETS1, FBRS, FERMT3, FGD3, FMNL1, FNBP1, GBP2, GIMAP5, GMIP, GNAI2, GPR132, GPSM3, GRK2, GRK6, HCK, HCLS1, HELZ2, HLA-A, HLA-B, HLA-C, HLA-DRB1, HLA-E,
ICAM3, IFI16, IKZF1, IL10RA, IL16, IL2RG, IL4R, IRF1, IRF5, IRF7, IRF9, ISG20, ITGAL, ITGAX, JAK3, KLF13, LAPTM5, LCP1, LCP2, LGALS9, LILRB1, LILRB2, LILRB3, LIMD2, LITAF,
LPXN, LRCH4, LSP1, LYN, MAN2B1, MAP4K1, MGAT1, MOB3A, MX2, MYO1G, MYO9B, NBEAL2, NCF1, NCF1B, NCF1C, NCF2, NCKAP1L, NFKB1, NFKB2, NFKBIE, NINJ1, NLRC5, NOD2, OAS2, OGFR,
OSCAR, PARP10, PARP12, PARVG, PIK3AP1, PIK3CD, PIK3R5, PILRA, PIM3, PLCB2, PLEKHO1, PLEKHO2, PPM1M, PPP1R18, PRKCD, PRKCH, PSD4, PSTPIP1, PTK2B, PTPN6, PTPRC, RAC2, RAPGEF1, RASAL3, RASSF5,
RELB, RFTN1, RHOG, RIN3, RNF166, RNF19B, RPS6KA1, RUNX3, SASH3, SBNO2, SELPLG, SH3BP1, SHKBP1, SIPA1, SLAMF1, SLC15A3, SMAP2, SOCS1, SPI1, SQOR, STAT5A, STAT6, STX11, STXBP2, SUN2,
TAGAP, TAP1, TBC1D10C, TCIRG1, TFEB, TGFB1, THEMIS2, TMC6, TMC8, TNFAIP8, TNFRSF14, TNFRSF1B, TNIP1, TRAF1, TRIM22, TRIM25, TYK2, TYMP, UBALD2, UNC93B1, VASP, VAV1, WAS, WIPF1, ZC3H12A
